GO term: protein-RNA complex assembly
Species: Danio rerio
Database: Gene Ontology annotations
Description: The aggregation, arrangement and bonding together of proteins and RNA molecules to form a ribonucleoprotein complex.
Identifier: GO:0022618
Synonyms: ribonucleoprotein complex assembly; RNA-protein complex assembly; RNP complex assembly
Parent terms: is a protein-containing complex assembly; is a protein-RNA complex organization; part of ribonucleoprotein complex biogenesis
Child terms with annotated genes: ribosomal large subunit assembly (8); ribosomal small subunit assembly (3); spliceosomal complex assembly (28); generation of catalytic spliceosome for first transesterification step (1); generation of catalytic spliceosome for second transesterification step (2); spliceosomal snRNP assembly (15); spliceosome conformational change to release U4 (or U4atac) and U1 (or U11) (1); spliceosomal conformational changes to generate catalytic conformation (4); small nucleolar ribonucleoprotein complex assembly (7); formation of translation preinitiation complex (1); formation of cytoplasmic translation initiation complex (15); mRNA splice site recognition (16); RISC complex assembly (2); assembly of large subunit precursor of preribosome (1)
Aspect: biological process
Evidence codes: ISS sequence or structural similarity

Genes annotated directly (1):
- shq1 (SHQ1, H/ACA ribonucleoprotein assembly factor): involved in, ISS

Further genes annotated to more specific terms (78):
- brix1 (biogenesis of ribosomes BRX1)
- celf1 (cugbp, Elav-like family member 1)
- celf2 (cugbp, Elav-like family member 2)
- celf3a (cugbp, Elav-like family member 3a)
- celf3b (cugbp, Elav-like family member 3b)
- celf4 (CUGBP, Elav-like family member 4)
- clp1 (cleavage factor polyribonucleotide kinase subunit 1)
- coil (coilin p80)
- crnkl1 (crooked neck pre-mRNA splicing factor 1)
- ddx46 (DEAD-box helicase 46)
- eif2s3 (eukaryotic translation initiation factor 2 subunit gamma)
- eif3a (eukaryotic translation initiation factor 3 subunit A)
- eif3ba (eukaryotic translation initiation factor 3, subunit Ba)
- eif3c (eukaryotic translation initiation factor 3, subunit C)
- eif3d (eukaryotic translation initiation factor 3, subunit D)
- eif3ea (eukaryotic translation initiation factor 3, subunit E, a)
- eif3eb (eukaryotic translation initiation factor 3, subunit E, b)
- eif3f (eukaryotic translation initiation factor 3, subunit F)
- eif3g (eukaryotic translation initiation factor 3, subunit G)
- eif3ha (eukaryotic translation initiation factor 3, subunit H, a)
- eif3hb (eukaryotic translation initiation factor 3, subunit H, b)
- eif3i (eukaryotic translation initiation factor 3, subunit I)
- eif3jb (eukaryotic translation initiation factor 3, subunit Jb)
- eif3k (eukaryotic translation initiation factor 3, subunit K)
- eif3l (eukaryotic translation initiation factor 3 subunit L)
- eif3m (eukaryotic translation initiation factor 3, subunit M)
- eif6 (eukaryotic translation initiation factor 6)
- eral1 (Era like 12S mitochondrial rRNA chaperone 1)
- gemin2 (gem nuclear organelle associated protein 2)
- gemin6 (gem nuclear organelle associated protein 6)
- gemin7 (gem nuclear organelle associated protein 7)
- gtpbp10 (GTP binding protein 10)
- khdc4 (KH domain containing 4, pre-mRNA splicing factor)
- luc7l (LUC7-like (S. cerevisiae))
- malsu1 (mitochondrial assembly of ribosomal large subunit 1)
- mdn1 (midasin AAA ATPase 1)
- mrm2 (mitochondrial rRNA methyltransferase 2)
- mtg1 (mitochondrial ribosome-associated GTPase 1)
- naf1 (nuclear assembly factor 1 homolog (S. cerevisiae))
- nop53 (NOP53 ribosome biogenesis factor)
- nopchap1 (NOP protein chaperone 1)
- pih1d1 (PIH1 domain containing 1)
- pih1d2 (PIH1 domain containing 2)
- prmt7 (protein arginine methyltransferase 7)
- prpf18 (PRP18 pre-mRNA processing factor 18 homolog (yeast))
- prpf31 (PRP31 pre-mRNA processing factor 31 homolog (yeast))
- prpf39 (PRP39 pre-mRNA processing factor 39 homolog (yeast))
- prpf6 (PRP6 pre-mRNA processing factor 6 homolog (S. cerevisiae))
- prpf8 (pre-mRNA processing factor 8)
- puf60a (poly-U binding splicing factor a)
- puf60b (poly-U binding splicing factor b)
- rps28 (ribosomal protein S28)
- rpsa (ribosomal protein SA)
- rsrp1 (arginine/serine-rich protein 1)
- ruvbl1 (RuvB-like AAA ATPase 1)
- ruvbl2 (RuvB-like AAA ATPase 2)
- sart3 (spliceosome associated factor 3, U4/U6 recycling protein)
- scaf11 (SR-related CTD-associated factor 11)
- sf3b1 (splicing factor 3b, subunit 1)
- sfswap (splicing factor SWAP)
- si:ch211-114c17.1 (si:ch211-114c17.1)
- si:ch211-220i18.4 (si:ch211-220i18.4)
- si:dkey-86e18.1 (si:dkey-86e18.1)
- si:dkeyp-104f11.2
- smn1 (survival of motor neuron 1, telomeric)
- snrnp200 (small nuclear ribonucleoprotein 200 (U5))
- snrpc (small nuclear ribonucleoprotein polypeptide C)
- snrpe (small nuclear ribonucleoprotein polypeptide E)
- snrpg (small nuclear ribonucleoprotein polypeptide G)
- srpk2 (SRSF protein kinase 2)
- srpk3 (SRSF protein kinase 3)
- tarbp2 (TAR (HIV) RNA binding protein 2)
- trnau1apa (tRNA selenocysteine 1 associated protein 1a)
- trnau1apb (tRNA selenocysteine 1 associated protein 1b)
- tssc4 (tumor suppressing subtransferable candidate 4)
- u2af2a (U2 small nuclear RNA auxiliary factor 2a)
- usp4 (ubiquitin specific peptidase 4)
- yju2 (YJU2 splicing factor homolog)
